Organism: Homo sapiens
Source: Enrichr library Elsevier Pathway Collection
Set type: genes taking part in a curated pathway
Resource: http://www.transgene.ru/disease-pathways/

Genes (40):
AKT1, ALDOA, ALDOB, ARRDC4, CD44, ENO1, ENO2, FBP1, GAPDH, GPI, HIF1A, HK1, HK2, HSF1, LDHA, MLXIP, MYC, PDHA1, PDK1, PDK3, PFKFB3, PFKM, PGAM1, PGK1, PHGDH,
PKM, PSAT1, PSPH, PTEN, RELA, SHMT1, SHMT2, SLC2A1, SLC2A3, SLC2A4, SNAI1, TIGAR, TP53, TPI1, TXNIP

Set: Glycolysis Activation in Cancer (Warburg Effect)
